Organism: Homo sapiens
Source: Enrichr library PFOCR Pathways 2023
Set type: genes read from a pathway figure of a published paper
Resource: https://pfocr.wikipathways.org/

Genes (9):
- CTLA4 (cytotoxic T-lymphocyte associated protein 4)
- IDO1 (indoleamine 2,3-dioxygenase 1)
- CD80 (CD80 molecule)
- AHR (aryl hydrocarbon receptor)
- KIT (KIT proto-oncogene, receptor tyrosine kinase)
- APC (APC regulator of Wnt signaling pathway)
- MTOR (mechanistic target of rapamycin kinase)
- MYD88 (MYD88 innate immune signal transduction adaptor)
- CD86 (CD86 molecule)

Gene set: PMC6090955 F3
Study: PMC6090955
